Organism: Mus musculus
Source: singleCellBase
Tissue: Brain

Markers, PMID 29335606 (1):
- Cldn5 (claudin 5)

Markers, PMID 29513653 (2):
Col4a1 Igfbp7

Markers, PMID 30096314 (1):
- Bmx (BMX non-receptor tyrosine kinase)

Markers, PMID 30096314 (1):
- Meox1 (mesenchyme homeobox 1)

Markers, PMID 30096314 (1):
- Cldn5 (claudin 5)

Markers, PMID 30096314 (1):
Slc38a5

Markers, PMID 30269986 (1):
- Pecam1 (platelet/endothelial cell adhesion molecule 1)

Markers, PMID 30269986 (1):
- Lyve1 (lymphatic vessel endothelial hyaluronan receptor 1)

Markers, PMID 30320766 (1):
- Egfl7 (EGF-like domain 7)

Markers, PMID 30690467 (2):
- Pecam1 (platelet/endothelial cell adhesion molecule 1)
- Pdgfrb (platelet derived growth factor receptor, beta polypeptide)

Markers, PMID 30735127 (8):
Atoh1, Barhi1, Cldn5, Hes1, Hes5, Lhx1, Lhx5, Vtn

Markers, PMID 30872278 (3):
- Col3a1 (collagen, type III, alpha 1)
- Lgals1 (lectin, galactose binding, soluble 1)
- Vtn (vitronectin)

Markers, PMID 31043743 (1):
Cldn5

Markers, PMID 31043743 (1):
Cldn5

Markers, PMID 31551601 (1):
Cldn5

Markers, PMID 31768071 (3):
Tie1, Tek, Vwf

Markers, PMID 31780669 (1):
Cdh5

Markers, PMID 31932797 (2):
- Itm2a (integral membrane protein 2A)
- Vtn (vitronectin)

Markers, PMID 32109414 (1):
- Flt1 (FMS-like tyrosine kinase 1)

Markers, PMID 32130906 (1):
Flt2

Markers, PMID 32181251 (2):
Acvrl1, Cldn5

Markers, PMID 32221280 (2):
- Itm2a49
- Flt1 (FMS-like tyrosine kinase 1)

Markers, PMID 32295886 (2):
Cldn1, Slc16a1

Markers, PMID 32295886 (2):
- Lyve1 (lymphatic vessel endothelial hyaluronan receptor 1)
- Prox1 (prospero homeobox 1)

Markers, PMID 32295886 (3):
- Cldn5 (claudin 5)
- Egfl7 (EGF-like domain 7)
- Pecam1 (platelet/endothelial cell adhesion molecule 1)

Markers, PMID 32507042 (2):
- Pde3a (phosphodiesterase 3A, cGMP inhibited)
- Pomc (pro-opiomelanocortin-alpha)

Markers, PMID 32650816 (2):
- Flt1 (FMS-like tyrosine kinase 1)
- Kdr (kinase insert domain protein receptor)

Markers, PMID 32783944 (3):
Plvap, Pecam1, Esam

Markers, PMID 32887883 (44):
A430090L17Rik, Aig1, Alox12, Alpl, and Cdh5, Antxr1, Arhgef25, Arl15, B4galnt1, Cd200l1, Cldn5, Cpm, Efnb2, Eml1, Fbxo7, Filip1, Flt1, Gask1b, Glul, Hbegf, Hey1, Hlx, Hrct1, Peak1, Pecam1,
Plat, Plcb1, Plk2, Prdx4, Rnf144a, Scube2, Slc36a1, Sncaip, Spry4, Stc1, Stom, Syt15, Tbxa2r, Tec, Tpgs2, Tpst1, Tsc22d1, Unc119b, Unc5b

Markers, PMID 32887883 (45):
Fos, St8sia6, Kazald1, Flt1, Snx10, Cables2, Cthrc1, Col18a1, Gata2, Mmrn2, Edn1, Bmx, Kdm6b, St8sia2, Lcat, Crispld1, Atl2, Prr13, Rasd1, Galk1, Olfml2a, Dsp, Prkcd, Egr1, Slc27a3,
Ifitm3, Pecam1, and Cdh5, Itprid2, Eps8l2, Sncg, Marcks, Cbr3, Lama3, Irf6, P2ry2, Cldn5, Msx1, Pfkfb3, Mgst1, Zbp1, Entpd1, Nebl, Gadd45b, Fchsd2

Markers, PMID 32887883 (41):
- Plekhh2 (pleckstrin homology, MyTH4 and FERM domain containing H2)
- Rgcc (regulator of cell cycle)
- Gja1 (gap junction protein, alpha 1)
- Trak2 (trafficking protein, kinesin binding 2)
- Klhl6 (kelch-like 6)
- Col4a3 (collagen, type IV, alpha 3)
- Slc25a33 (solute carrier family 25, member 33)
- Pecam1 (platelet/endothelial cell adhesion molecule 1)
- Cxcl12 (C-X-C motif chemokine ligand 12)
- Enpp2 (ectonucleotide pyrophosphatase/phosphodiesterase 2)
- Cdc42ep3 (CDC42 effector protein 3)
- Prdm1 (PR domain containing 1, with ZNF domain)
- Stra6 (stimulated by retinoic acid gene 6)
- Rasgrp3 (RAS, guanyl releasing protein 3)
- Rcan2 (regulator of calcineurin 2)
- Spry1 (sprouty RTK signaling antagonist 1)
- Sema6d (sema domain, transmembrane domain (TM), and cytoplasmic domain, (semaphorin) 6D)
- Smarca2 (SWI/SNF related BAF chromatin remodeling complex subunit ATPase 2)
- Hdac9 (histone deacetylase 9)
- Slc1a1 (solute carrier family 1 (neuronal/epithelial high affinity glutamate transporter, system Xag), member 1)
- Itga4 (integrin alpha 4)
- Angpt2 (angiopoietin 2)
- Gpr85 (G protein-coupled receptor 85)
- Dll4 (delta like canonical Notch ligand 4)
- Camk2n1 (calcium/calmodulin-dependent protein kinase II inhibitor 1)
- Arhgap18 (Rho GTPase activating protein 18)
- Akr1c14 (aldo-keto reductase family 1, member C14)
- Osgin1 (oxidative stress induced growth inhibitor 1)
- Pcx (pyruvate carboxylase)
- Lrrn3 (leucine rich repeat protein 3, neuronal)
- Nrp1 (neuropilin 1)
- Pde4b (phosphodiesterase 4B, cAMP specific)
- Nid2 (nidogen 2)
- and Cdh5
- Cyp2d22 (cytochrome P450, family 2, subfamily d, polypeptide 22)
- Cldn5 (claudin 5)
- Flt1 (FMS-like tyrosine kinase 1)
- Ets2 (Ets proto-oncogene 2, transcription factor)
- Bcl2 (B cell leukemia/lymphoma 2)
- Rgl1 (ral guanine nucleotide dissociation stimulator,-like 1)
- Htra3 (HtrA serine peptidase 3)

Markers, PMID 32887883 (44):
- Cebpd (CCAAT/enhancer binding protein delta)
- Tmsb10 (thymosin beta 10)
- Coro2b (coronin, actin binding protein, 2B)
- Pnkd (paroxysmal nonkinesiogenic dyskinesia)
- Cldn5 (claudin 5)
- Frmd5 (FERM domain containing 5)
- Fmo2 (flavin containing monooxygenase 2)
- and Cdh5
- Atp8a1 (ATPase phospholipid transporting 8A1)
- Jak3 (Janus kinase 3)
- Flt1 (FMS-like tyrosine kinase 1)
- Serpinb9 (serine (or cysteine) peptidase inhibitor, clade B, member 9)
- Kcp (kielin/chordin-like protein)
- Pglyrp1 (peptidoglycan recognition protein 1)
- Trib2 (tribbles pseudokinase 2)
- Nrp2 (neuropilin 2)
- Stx3 (syntaxin 3)
- Pecam1 (platelet/endothelial cell adhesion molecule 1)
- Pitpnm2 (phosphatidylinositol transfer protein, membrane-associated 2)
- Slc38a3 (solute carrier family 38, member 3)
- Ca14 (carbonic anhydrase 14)
- Slc40a1 (solute carrier family 40 (iron-regulated transporter), member 1)
- Baiap2 (brain-specific angiogenesis inhibitor 1-associated protein 2)
- Rell1 (RELT-like 1)
- Tmem37 (transmembrane protein 37)
- Ndnf (neuron-derived neurotrophic factor)
- Rab4a (RAB4A, member RAS oncogene family)
- St6gal1 (beta galactoside alpha 2,6 sialyltransferase 1)
- Tmem98 (transmembrane protein 98)
- Nos2 (nitric oxide synthase 2, inducible)
- Ctla2b (cytotoxic T lymphocyte-associated protein 2 beta)
- Prr5l (proline rich 5 like)
- Tmtc2 (transmembrane and tetratricopeptide repeat containing 2)
- Pfkl (phosphofructokinase, liver, B-type)
- Hcn2 (hyperpolarization-activated, cyclic nucleotide-gated K+ 2)
- AU021092 (expressed sequence AU021092)
- Irf5 (interferon regulatory factor 5)
- Pcdh19 (protocadherin 19)
- Unc13c (unc-13 homolog C)
- Tspan17 (tetraspanin 17)
- Ca4 (carbonic anhydrase 4)
- Pak1 (p21 (RAC1) activated kinase 1)
- Fcgrt (Fc fragment of IgG receptor and transporter)
- Slc38a5 (solute carrier family 38, member 5)

Markers, PMID 32887883 (46):
Ctsc, Ltc4s, Tspan9, Atp1b1, Pecam1, Hspb8, Fmo1, Cldn5, Lcn2, Nampt, Actn1, Lrrc8b, Tcea3, Lbp, Gjc1, Il1r1, Icam1, Gm5127, Klk8, Flt1, Tbc1d2b, Ddah1, Homer3, Rp1, Anxa2,
Prdm5, Bst1, Nckap5, and Cdh5, Hs3st1, Adk, Ndufa8, Mxra8, Sytl2, Gm7694, Dixdc1, Prrt4, Prcp, Ackr5, Sdk1, Itga3, Chn2, Nr2f2, Cysltr1, Golm1, Prpf40b

Markers, PMID 32887883 (44):
Adh1, Aldh1a1, Aldh1a3, and Cdh5, Ca7, Carhsp1, Cd9, Cfb, Cldn5, Cracd, Ehd1, Epha4, Flt1, Frem2, Gngt2, Hyal2, Icosl, Id2, Ifi27l2a, Kcnb1, Klf10, Klf4, Myof, Ntn1, P2ry1,
Pdgfa, Pecam1, Pla2g4a, Plec, Ptn, Rfk, S100a10, S100a11, Slc6a6, Slfn2, Tgm2, Tgtp1, Thbd, Tln2, Tmem176b, Tnfrsf11a, Tpd52l1, Vcam1, Wnt5a

Markers, PMID 32999463 (1):
Cldn5

Markers, PMID 33031376 (1):
- Cldn5 (claudin 5)

Markers, PMID 33057193 (1):
- Slco1c1 (solute carrier organic anion transporter family, member 1c1)

Markers, PMID 33086039 (4):
Apold1, Esam, Icam2, Nostrin

Cell type: Endothelial cells, Brain
Subtypes: Arterial endothelial cells; Capillary endothelial cells; Venous endothelial cells; Lymphatic vessel endothelial cells; Endothelial cells_pericytes_erythrocytes; Blood nerve barrier endothelial cellss; Lymphatic endothelial cells (LECs); Vascular endothelial cells; AEC1; AEC2; CapEC; VcapEC; VEC; AvE
Papers: Conserved properties of dentate gyrus neurogenesis across postnatal development revealed by single-cell RNA sequencing | Developmental diversification of cortical inhibitory interneurons | Molecular Architecture of the Mouse Nervous System | PDGFRb Cells Rapidly Relay Inflammatory Signal from the Circulatory System to Neurons via Chemokine CCL2 | Single-cell isoform RNA sequencing characterizes isoforms in thousands of cerebellar cells
